glycerol catabolic process (GO:0019563)
Drosophila melanogaster, FlyEnrichr library GO Biological Process GeneRIF

Set type: genes linked to the term through PubMed papers that mention both

Genes (11):
cbt, Dcr-1, Gpat4, Gr64e, inaE, Ir60b, loqs, Lpin, mino, Nep4, mTor
